# ARFIP2

Organism: Homo sapiens
Source: miEAA, NPInter mature

microRNAs (10):
- hsa-miR-1262
- hsa-miR-154-3p
- hsa-miR-1914-3p
- hsa-miR-202-3p
- hsa-miR-2861
- hsa-miR-3142
- hsa-miR-384
- hsa-miR-449c-3p
- hsa-miR-488-3p
- hsa-miR-635
